Organism: Homo sapiens
Source: DSigDB
Evidence: text mining of abstracts

Genes named with it (46):
- ABCA1 (ATP binding cassette subfamily A member 1): PMID 22331027, 22109714, 24780395, 21320165, 20224072, 22124122
- ACKR5 (atypical chemokine receptor 5): PMID 21549726, 23023014, 22085688, 23271706, 24134561, 20657019
- ACP2 (acid phosphatase 2, lysosomal): PMID 22777285, 22777285, 22189795, 24633359, 24214976, 22183726
- CCL5 (C-C motif chemokine ligand 5): PMID 21546084, 21376626, 21349943, 20224072, 23458896, 21130742
- CD4 (CD4 molecule): PMID 22688982, 21070856, 24841667, 23195130, 20107175, 24061448
- CD8A (CD8 subunit alpha): PMID 22688982, 20479116, 21193050, 21253594, 23195130, 20164430
- CNC2 (Carney complex type 2, multiple neoplasia and lentiginosis): PMID 22691582, 23296116, 22905248, 23908180, 20849883, 19799901
- CSF2 (colony stimulating factor 2): PMID 23090076, 23090076, 20574121, 23944933, 23944933, 24736562
- CXCL10 (C-X-C motif chemokine ligand 10): PMID 21349943, 19381848, 23636788, 20224072, 21130742, 22475642
- CXCL11 (C-X-C motif chemokine ligand 11): PMID 21349943, 19381848, 22475642, 20657019, 23662915
- FOXP3 (forkhead box P3): PMID 21070856, 23781248, 23781248, 21342445, 23036591
- HLA-DRB5 (major histocompatibility complex, class II, DR beta 5): PMID 22982325, 23467931, 19766192, 20888918, 20888918, 20615568
- IFIH1 (interferon induced with helicase C domain 1): PMID 24296439, 24117221, 23648811, 23648811, 22308357, 23467931
- IFNA1 (interferon alpha 1): PMID 20627394, 22516955, 21527278, 21527278, 22683518, 24841667
- IFNG (interferon gamma): PMID 19800136, 19800136, 19830728, 21282736, 20824059, 23036591
- IL10 (interleukin 10): PMID 22208616, 22208616, 23023014, 21730023, 20881901, 21768525
- IL27 (interleukin 27): PMID 23221046, 23221046, 23221046, 20375992, 20375992, 24069246
- IL4 (interleukin 4): PMID 23552130, 23552130, 23090076, 22520928, 20574121, 21421477
- IL6 (interleukin 6): PMID 23871649, 20026056, 21315785, 22067113, 22208910, 21549726
- IMPDH1 (inosine monophosphate dehydrogenase 1): PMID 20238028, 20238059, 20238059, 20650640, 20238057, 20238057
- IMPDH2 (inosine monophosphate dehydrogenase 2): PMID 22215415, 20650640, 19770842, 24477477, 20718729, 23666569
- IRF3 (interferon regulatory factor 3): PMID 23965176, 23251565, 23028806, 23028806, 22067740, 24565894
- IRF6 (interferon regulatory factor 6): PMID 20668683, 22691582, 22634748, 23296116, 22208910, 20407284
- IRF7 (interferon regulatory factor 7): PMID 24296439, 23036922, 24565894, 23647955, 21059856, 24239708
- ITPA (inosine triphosphatase): PMID 20205660, 23385455, 22060550, 21544018, 22673202
- MTG1 (mitochondrial ribosome associated GTPase 1): PMID 22301190, 24477477, 21396949, 22220215, 20571059
- MYD88 (MYD88 innate immune signal transduction adaptor): PMID 23880453, 21684348, 21281752, 20824059, 23534905
- NFKB2 (nuclear factor kappa B subunit 2): PMID 21501152, 22989998, 21270289, 20703156, 23534905
- NT5C2 (5'-nucleotidase, cytosolic II): PMID 24961097, 22788966, 22174667, 22174667, 22132970, 22132970
- NUP214 (nucleoporin 214): PMID 24001738, 22085688, 22495188, 20679962, 21139397
- OPTN (optineurin): PMID 22067113, 22181939, 22982325, 20937230, 24459828, 20888918
- POLD4 (DNA polymerase delta 4, accessory subunit): PMID 19830728, 21730023, 20652827, 21255673, 21469113, 23028424
- PPIP5K1 (diphosphoinositol pentakisphosphate kinase 1): PMID 23028806, 24192491, 24037184, 24037184, 21130742
- REG3A (regenerating family member 3 alpha): PMID 24937267, 24398830, 22132970, 23668331, 23369253, 22821947
- RGPD4 (RANBP2 like and GRIP domain containing 4): PMID 19716847, 21881218, 22256608, 23402795, 23637159
- TAOK1 (TAO kinase 1): PMID 22067113, 21684348, 21501152, 19799901, 23534905, 23944933
- TAS1R3 (taste 1 receptor member 3): PMID 22777285, 22189795, 24633359, 24214976, 22183726
- TICAM1 (TIR domain containing adaptor molecule 1): PMID 22308357, 21059856, 20019748, 21684348, 21703541, 23534905
- TLR2 (toll like receptor 2): PMID 23467931, 24780395, 23908180, 21964048, 20849883, 21960283
- TLR3 (toll like receptor 3): PMID 22082188, 22082188, 23035017, 23035017, 20329551, 23083640
- TLR4 (toll like receptor 4): PMID 24334148, 23965176, 23965176, 21040977, 22429483, 21730023
- TLR7 (toll like receptor 7): PMID 20329551, 21040977, 21730023, 19825389, 22024499, 24237854
- TLR9 (toll like receptor 9): PMID 23965176, 20849883, 22024499, 22634253, 22809727, 23350674
- TNF (tumor necrosis factor): PMID 21968540, 22208910, 22208616, 22331027, 20500834, 23454130
- TP53 (tumor protein p53): PMID 22301190, 23454130, 20367642, 20367642, 22124122
- TSLP (thymic stromal lymphopoietin): PMID 22520928, 21421477, 20107175, 21960283, 20657019

Compound: Inosinic acid
